Mammarenavirus paranaense: curated Gene Ontology annotations
Source: UniProt-GOA
Evidence codes: ISS sequence or structural similarity

RNA-templated viral transcription (biological process, GO:0039696)
- L (RNA-directed RNA polymerase L): involved in, ISS
- N (Nucleoprotein): involved in, ISS

negative stranded viral RNA replication (biological process, GO:0039689)
- L: involved in, ISS
- N: involved in, ISS
